Organism: Mus musculus (genes given as human orthologs)
Source: Harmonizome dataset MPO Gene-Phenotype Associations
Set type: phenotype
Association: gene-phenotype associations from phenotyping studies of knockout mice
Measurement: association by various assays depending on phenotype

Genes (78):
- ACE (angiotensin I converting enzyme)
- ADAMTS1 (ADAM metallopeptidase with thrombospondin type 1 motif 1)
- AGA (aspartylglucosaminidase)
- AGT (angiotensinogen)
- AGTR2 (angiotensin II receptor type 2)
- APRT (adenine phosphoribosyltransferase)
- AQP2 (aquaporin 2)
- ATP6V0A4 (ATPase H+ transporting V0 subunit a4)
- AVPR2 (arginine vasopressin receptor 2)
- BMP4 (bone morphogenetic protein 4)
- BMP5 (bone morphogenetic protein 5)
- BMPR2 (bone morphogenetic protein receptor type 2)
- BSND (barttin CLCNK type accessory subunit beta)
- CCDC39 (coiled-coil domain 39 molecular ruler complex subunit)
- CHRM3 (cholinergic receptor muscarinic 3)
- CHRNA3 (cholinergic receptor nicotinic alpha 3 subunit)
- CLDN4 (claudin 4)
- CLEC6A (C-type lectin domain containing 6A)
- CNTRL (centriolin)
- CRIM1 (cysteine rich transmembrane BMP regulator 1)
- CXCR4 (C-X-C motif chemokine receptor 4)
- DACT1 (dishevelled binding antagonist of beta catenin 1)
- DCN (decorin)
- DLG1 (discs large MAGUK scaffold protein 1)
- DNAH11 (dynein axonemal heavy chain 11)
- DNAH5 (dynein axonemal heavy chain 5)
- DNM2 (dynamin 2)
- DYM (dymeclin)
- FAIM2 (Fas apoptotic inhibitory molecule 2)
- FOXC1 (forkhead box C1)
- FOXD2 (forkhead box D2)
- FSTL1 (follistatin like 1)
- GATA2 (GATA binding protein 2)
- GNE (glucosamine (UDP-N-acetyl)-2-epimerase/N-acetylmannosamine kinase)
- GPC3 (glypican 3)
- HIVEP3 (HIVEP zinc finger 3)
- HOXA13 (homeobox A13)
- HSPA4L (heat shock protein family A (Hsp70) member 4 like)
- HTR3A (5-hydroxytryptamine receptor 3A)
- ID2 (inhibitor of DNA binding 2)
- IMPA2 (inositol monophosphatase 2)
- INS (insulin)
- KCNJ1 (potassium inwardly rectifying channel subfamily J member 1)
- LAMC1 (laminin subunit gamma 1)
- LGMN (legumain)
- LRP2 (LDL receptor related protein 2)
- LZTS2 (leucine zipper tumor suppressor 2)
- MET (MET proto-oncogene, receptor tyrosine kinase)
- MYH11 (myosin heavy chain 11)
- NDST1 (N-deacetylase and N-sulfotransferase 1)
- NEDD4L (NEDD4 like E3 ubiquitin protein ligase)
- NEU1 (neuraminidase 1)
- NFIA (nuclear factor I A)
- PAX2 (paired box 2)
- PDGFRA (platelet derived growth factor receptor alpha)
- PORCN (porcupine O-acyltransferase)
- PSAP (prosaposin)
- REN (renin)
- RET (ret proto-oncogene)
- ROBO1 (roundabout guidance receptor 1)
- SCARB2 (scavenger receptor class B member 2)
- SESTD1 (SEC14 and spectrin domain containing 1)
- SGSH (N-sulfoglucosamine sulfohydrolase)
- SLC12A1 (solute carrier family 12 member 1)
- SLC2A9 (solute carrier family 2 member 9)
- SLC7A9 (solute carrier family 7 member 9)
- SPTB (spectrin beta, erythrocytic)
- TGFB2 (transforming growth factor beta 2)
- TIMP3 (TIMP metallopeptidase inhibitor 3)
- TSHZ3 (teashirt zinc finger homeobox 3)
- UMOD (uromodulin)
- UOX (urate oxidase (pseudogene))
- UPK2 (uroplakin 2)
- UPK3A (uroplakin 3A)
- VAMP8 (vesicle associated membrane protein 8)
- WWTR1 (WW domain containing transcription regulator 1)
- XYLT2 (xylosyltransferase 2)
- ZBTB14 (zinc finger and BTB domain containing 14)

Gene list: hydronephrosis
Link: http://www.informatics.jax.org/searches/Phat.cgi?id=MP:0000519
